Organism: Homo sapiens
Source: miEAA, MNDR precursor

microRNAs (17):
hsa-mir-20b, hsa-mir-499a, hsa-mir-143, hsa-mir-18b, hsa-mir-195, hsa-mir-363, hsa-mir-19b-2, hsa-mir-92a-2, hsa-mir-31, hsa-mir-146a, hsa-mir-15a, hsa-mir-29a, hsa-mir-106a, hsa-mir-145, hsa-mir-16-1, hsa-mir-16-2, hsa-mir-497

microRNA set: Squamous cell carcinoma cerevial
